chr12 69584722 69584822
Homo sapiens, miEAA, miRBase Cluster precursor

microRNAs (2):
hsa-mir-3913-1, hsa-mir-3913-2
